Organism: Sus scrofa
Source: Gene Ontology annotations
Aspect: biological process
Evidence codes: IEA electronic annotation

Genes annotated directly (2):
- CTNNB1 (catenin beta 1): involved in, IEA
- GATA3 (GATA binding protein 3): involved in, IEA

Further genes annotated to more specific terms (6):
LIF, LHX1, PROM1, CD24, OSR1, STAT1

GO term: regulation of nephron tubule epithelial cell differentiation
Any process that modulates the frequency, rate or extent of nephron tubule epithelial cell differentiation.
Identifier: GO:0072182
Parent terms: is a regulation of epithelial cell differentiation involved in kidney development
Regulates: regulates nephron tubule epithelial cell differentiation
Child terms with annotated genes: negative regulation of nephron tubule epithelial cell differentiation (2); regulation of metanephric nephron tubule epithelial cell differentiation (2); positive regulation of nephron tubule epithelial cell differentiation (3)
